GO term: cis-Golgi network
Species: Homo sapiens
Database: Gene Ontology annotations
Description: The network of interconnected tubular and cisternal structures located at the convex side of the Golgi apparatus, which abuts the endoplasmic reticulum.
Identifier: GO:0005801
Synonyms: cis Golgi network
Parent terms: is a intracellular membrane-bounded organelle; part of Golgi apparatus
Child terms with annotated genes: cis-Golgi network membrane (14)
Aspect: cellular component
Evidence codes: IBA biological aspect of ancestor; IDA direct assay; IEA electronic annotation; ISS sequence or structural similarity; NAS non-traceable author statement; TAS traceable author statement

Genes annotated directly (28):
- AKAP9 (A-kinase anchoring protein 9): is active in, IBA | located in, IDA (part of retinal pigment epithelial cell) PMID:24648492
- ANGEL1 (angel homolog 1): located in, IDA PMID:23814182
- AZIN2 (antizyme inhibitor 2): located in, ISS; IEA
- B3GAT3 (beta-1,3-glucuronyltransferase 3): is active in, IDA PMID:21763480 | located in, IDA PMID:21763480; IDA PMID:25893793
- BCL9 (BCL9 transcription coactivator): located in, IDA PMID:23386608; IEA
- BET1 (Bet1 golgi vesicular membrane trafficking protein): part of, IDA PMID:34779586
- BLZF1 (basic leucine zipper nuclear factor 1): located in, NAS PMID:29225785
- COPZ2 (coat protein complex I subunit zeta 2): located in, NAS PMID:11056392
- FKTN (fukutin): located in, IDA PMID:15213246
- GBF1 (golgi brefeldin A resistant guanine nucleotide exchange factor 1): located in, IDA PMID:12047556
- GOLGA2 (golgin A2): is active in, IBA | located in, IDA PMID:18166528; IDA PMID:21525244; IDA PMID:22802641; IDA PMID:23814182; 3 more
- GOLGA5 (golgin A5): located in, IDA PMID:12538640
- GOLIM4 (golgi integral membrane protein 4): located in, TAS PMID:9201717
- GORASP1 (golgi reassembly stacking protein 1): located in, NAS PMID:26363069
- GORASP2 (golgi reassembly stacking protein 2): located in, NAS PMID:29225785
- HOOK3 (hook microtubule tethering protein 3): located in, IDA PMID:11238449
- IFT20 (intraflagellar transport 20): located in, IDA (part of retinal pigment epithelial cell) PMID:24648492
- LRPAP1 (LDL receptor related protein associated protein 1): is active in, IBA | located in, IDA PMID:7774585
- RAB29 (RAB29, member RAS oncogene family): located in, IDA (part of T cell) PMID:26021297
- RAB30 (RAB30, member RAS oncogene family): located in, IDA PMID:22188167
- RAB3GAP1 (RAB3 GTPase activating protein catalytic subunit 1): located in, IDA PMID:26063829
- RER1 (retention in endoplasmic reticulum sorting receptor 1): located in, IDA PMID:28877262
- RETREG1 (reticulophagy regulator 1): located in, ISS; IEA
- SCFD1 (sec1 family domain containing 1): located in, IDA PMID:15649705
- SCYL1 (SCY1 like pseudokinase 1): located in, IDA PMID:18556652
- SLC35H1 (solute carrier family 35 member H1): is active in, IBA | located in, IDA PMID:20837470; IEA
- TMED10 (transmembrane p24 trafficking protein 10): located in, ISS
- TMED5 (transmembrane p24 trafficking protein 5): located in, IDA PMID:19948005

Genes annotated directly: located in, IEA (17):
A0A1B0GVY7 A0AAG2TTZ7 A0AAG2TUQ4 A0AAG2TWJ7 COG3 GOLGA6L7 GOLGA8F GOLGA8G GOSR1 LIMK2 LOC124907502 MAN2A1 PIK3R1 TRIP11 UBXN2A YIPF6 YIPF7

Genes annotated directly: is active in, IBA | located in, IEA (17):
- GOLGA8A (golgin A8 family member A)
- GOLGA8B (golgin A8 family member B)
- GOLGA8CP (golgin A8 family member C, pseudogene)
- GOLGA8DP (golgin A8 family member D, pseudogene)
- GOLGA8H (golgin A8 family member H)
- GOLGA8IP (golgin A8 family member I, pseudogene)
- GOLGA8J (golgin A8 family member J)
- GOLGA8K (golgin A8 family member K)
- GOLGA8M (golgin A8 family member M)
- GOLGA8N (golgin A8 family member N)
- GOLGA8O (golgin A8 family member O)
- GOLGA8Q (golgin A8 family member Q)
- GOLGA8R (golgin A8 family member R)
- GOLGA8S (golgin A8 family member S)
- GOLGA8T (golgin A8 family member T)
- KDELR1 (KDEL endoplasmic reticulum protein retention receptor 1)
- MAP6D1 (MAP6 domain containing 1)

Genes annotated directly: is active in, IBA (10):
- TRAPPC6B (trafficking protein particle complex subunit 6B)
- KDELR3 (KDEL endoplasmic reticulum protein retention receptor 3)
- TRAPPC6A (trafficking protein particle complex subunit 6A)
- GOLGA6D (golgin A6 family member D)
- GOLGA6A (golgin A6 family member A)
- MAP6 (microtubule associated protein 6)
- GOLGA6B (golgin A6 family member B)
- KDELR2 (KDEL endoplasmic reticulum protein retention receptor 2)
- GOLGA6C (golgin A6 family member C)
- GOLGB1 (golgin B1)

Complexes and other annotated entities (2):
- GRASP55-GM45 Golgi stacking complex: located in, NAS PMID:29225785
- GRASP65-GM130 Golgi stacking complex: located in, NAS PMID:26363069

Further genes annotated to more specific terms (13):
- RAB18 (RAB18, member RAS oncogene family)
- ATP2C1 (ATPase secretory pathway Ca2+ transporting 1)
- TRAPPC3L (trafficking protein particle complex subunit 3L)
- BOK (BCL2 family apoptosis regulator BOK)
- PLEKHA8 (pleckstrin homology domain containing A8)
- GPR108 (G protein-coupled receptor 108)
- TMEM165 (transmembrane protein 165)
- VPS13B (vacuolar protein sorting 13 homolog B)
- PMEL (premelanosome protein)
- RAB43 (RAB43, member RAS oncogene family)
- HLA-G (major histocompatibility complex, class I, G)
- RNF183 (ring finger protein 183)
- TRAPPC3 (trafficking protein particle complex subunit 3)
